GOMF_LIPOPROTEIN_LIPASE_ACTIVITY
Mus musculus, MSigDB 2026.2.Mm, GO molecular function

lipoprotein lipase activity

Exact source: GO:0004465

Members (7):
Lpl, Pnliprp2, Pnlip, Lipc, Lipg, Pnliprp1, Dagla
